PMC9149217-Table2.XLSX-up-regulated mRNA-GeneName
Homo sapiens, Enrichr library Rummagene signatures

Study: PMC9149217
Set type: gene sets mined from supplementary tables of open-access papers
Resource: https://rummagene.com/

Labelled up (866):
RABGGTA TRPM7 DNAH2 PIEZO1 MRPL46 CBY2 PRRG1 COL6A3 MUC4 CCNYL1 SLC7A10 CKMT2 EML1 IVNS1ABP TMEM59L MUL1 CIB2 TSSK6 XXYLT1 GJA5 ZDHHC14 UBALD2 NOTCH4 ANGPT1 VIPR1
DHRS3 TLE1 ADSS1 HDGFL1 ARMC3 MARVELD2 REPIN1 TIMP3 DHRS7C ACTL7A NR4A3 UBQLN3 TGM3 HR B3GNT3 TAPBP CRYBG3 ZBTB46 RREB1 GRIP2 TBC1D21 ANGPTL2 IGDCC4 PFKM BANK1
UNC80 IGFN1 SH2D3C TMEM164 MOCOS MPP7 DACH1 ENPP4 PPP3CA CLCN1 MS4A14 DPY19L2 ENO3 ZBTB18 SLC5A6 PTP4A3 MYLK3 PRKD2 RPS17 CGB5 SCN4A ZCCHC24 ADGRG1 NRK PMP22
SLC37A4 ALPL TNNI2 NIPSNAP1 KLHDC3 GPD1 PCDHB8 NT5DC3 PFKFB2 MNT ZWINT SRRD GADL1 HSPG2 PPP3R1 LPIN1 MYH1 NFE2 PAK1 CGB7 GADD45G LYSMD2 DNAAF1 PGM1 FAM222A
SERPINH1 ABTB1 TRH PLK1 RND2 MTF1 PPARGC1B BACH2 SPZ1 AARD SEMA4B TSHR WNK2 POPDC1 AMPD1 ABAT PTGDR LHFPL3 ADGRL1 FHL5 PCDH12 CHRNE POPDC2 DPY19L2P2 ACHE
FOXF2 SOX6 CASTOR2 GPRIN3 IRS1 BEX2 EXD2 ROGDI SORCS2 COL15A1 VAX2 CCDC71L ESR1 DNAH14 TCF15 JOSD1 ADRA2B SLC25A12 METTL25B POGK FOXO1 MRPL12 ITGA6 DAG1 RPL23
SH3RF2 EDA2R PTX3 FOXO6 RHOBTB1 TRPC6 MISP3 LRRC30 RNF208 SLC16A6 NOS1 ETS2 HRH2 TDRD6 SPEG KCNT1 DENND2B SEMA6C CHRND ZNF750 LBH LCA5L NEK7 FBXL22 CDCA2
CATSPERZ UXS1 HEYL CCDC85C TMEM176B IGSF3 GSG1 USP53 SKAP1 FGF10 MT1X REPS2 RNF17 TMBIM6 PRAG1 NAGLU EML6 SLC41A3 SOFU1 KCNA5 PRM2 SHCBP1 HMBS PRR33 SNTB1
SLC16A5 GPT SLC16A9 COL4A5 MN1 CACNA2D2 BMP2 G3BP2 NDUFB3 ELL2 SHOX2 SLC43A2 CELSR2 MIS18BP1 NT5C1A STAG3 DIO2 TRMT9B RBM46 SEMA7A ANO8 UNC5A ACVRL1 ASB16 PTPRR
H2AC4 PDXK EFNB2 TMEM88 HIVEP2 MYLK4 ADCY1 PCDHB12 LAMA3 GALNT18 LYNX1-SLURP2 FARP1 TEAD1 ARHGAP31 PEAR1 COX7A1 LMOD1 ABCA3 ZNF703 TANC2 DPF3 USP6NL TGM2 RAB3A COL6A1
ZBTB16 DNAH8 CSGALNACT1 ASB11 ASIP HOXC10 GATA6 BHLHE40 LHPP CHST9 RPS29 BMPER KIF17 LHB PAQR4 REEP1 BMX EYA1 EPPK1 MALL TSSK1A NFKBIA SHROOM4 FHOD1 NR4A1
MYOZ3 COL4A2 LRRC27 GPNMB NOVA2 IQGAP3 LRRC23 TNNT2 GPI CLK1 ATG4A MROH7 MEF2D NOTCH3 HOXC9 COBL HYAL1 USP2 CPZ EMCN PIWIL1 GFOD1 REV3L ERFE NOS2
C7 SEMA5A IGFBP7 KIF20A SBK2 SH2D4A ZNF516 NT5C1B-RDH14 GALNT5 CHST15 NDUFS3 SEC14L5 DDX4 DLL1 OPCML ERGIC3 FADS1 KLHDC8B POU2AF1 HDAC7 JCAD FAM234A IGF2 PPARGC1A GRIK3
KDR PDLIM7 CHST2 CCDC6 EEF2K CHRDL2 TMEM51 KIF26A PPL EPHB1 HOXD9 MICALL2 ITGB8 SLC4A8 KANK3 CDH23 S1PR1 LYNX1 SOCS3 TMEM109 RNF152 CALM3 STC1 CASTOR3P MYF5
CACNA1S CLGN TRIM32 CBFA2T3 MEIOC C8G ERRFI1 SNAI3 SLC25A25 FKBP5 TFDP2 TSPAN18 KCNJ18 BPGM CISD1 TBX1 COL4A1 KLK7 COL3A1 ATF3 EMILIN3 SLC3A2 ZNRF4 ATP2A1 PNISR
RGMB FBXL7 PGP NOS3 TRIR ACTL7B COL6A2 ABCD1 LAMB2 SH3BP5 MYH8 PDPN ANXA8L1 DSG4 P2RY2 PVR TESMIN PEG10 RGS6 ADAMTS2 CCDC85A NFIX P2RX6 MAFA JAG2
ICMT ACTRT2 PRND SOCS1 IFFO2 H2AC7 NT5C1B OXT TMCC3 SLC4A7 GADD45B LRRC55 APLNR SLC11A1 COL5A1 NPPC ARHGEF15 RGS5 BEX1 PTPRN2 SMCR8 CTNNBIP1 SCG2 PLPP7 GJA4
FAM53B TNP1 MYH11 CCNYL3 IP6K3 RERG HSPB9 GRK5 CSMD2 CCL1 GRID1 MYBPC2 CYB5D1 SLC49A4 ASB2 ADCY4 TPM1 FBLIM1 SYNJ2 MITF TSSK1B ZNF524 PARM1 H2AC25 CPA5
ARSG CDH5 CD82 SSC5D SHANK3 TMEM120B PITX1 COL1A2 TMEM38A CDC34 GPD2 SSTR2 RASD2 PEBP4 NDUFA3 DPY19L2P1 SEC14L1 PTPRD TTLL8 ATP1A1 MYH3 KLF10 TMEM201 TNK2 OSR1
C1QL2 MUC16 LDLR MAP7D1 PAPPA2 OLFM2 VWA1 ARHGAP28 CDKL5 CDC42EP2 MMRN2 PER2 TMEM176A CA14 ADAMTS9 NR5A2 ABTB3 ATP2B2 NEBL AFF2 ARMC12 NAALAD2 LANCL3 ABI3BP UQCRB
TLE3 WSCD1 PIGZ COL4A6 PDHA1 STEAP3 UQCC2 ATP5MK AR DYRK3 POLR2L MYL3 NKD2 SLN ABCC5 MYOCD PCDH1 PTMS PKN3 SPX ARHGEF3 CABS1 HDHD3 ANKRD9 NPTXR
L2HGDH ATL2 C1QTNF6 NOCT SLC4A4 AGTR2 RAVER2 BLOC1S1 CHD7 CREM ROPN1B MAOB ARRDC4 KCTD21 CUEDC1 FHL2 OSR2 ROBO4 EXTL2 CRY2 PDP1 ADGRF5 MRTFA RNF5 PLCE1
ECT2 RAP2A UNC5B R3HCC1 PPM1J GPRC5C FAM43A NREP NFASC SIM1 COL5A3 PDE4B PLAT MTX3 SGCA KLHL10 FGD5 FADS3 ZNF281 CCDC80 BOLL DYNLT1 FSD2 PHKB EHF
IGFBP5 PIEZO2 PGAM2 MOB3B ERG LUZP1 CGB2 PLBD1 ATG9A KIAA0040 CNTFR SPEM2 RFX1 EMP2 CCN5 ELOVL7 FRZB SHISA2 RHOU GLDN HOXA9 PLA2G5 KY EFCAB6 BNC2
HOXC11 HOXA11 SLC12A2 GFRA1 PODXL HES1 MRPS18A DAB2IP PPTC7 VAMP1 DDIT4 KERA KIF22 GAPDHS MYL11 MT2A MYO5B FSIP2 PLCD3 NFATC2 NEO1 TMEM145 KLHL23 CLSTN2 PBX1
NDUFB4 TMEM131L HIF1AN VEGFA NTRK3 DHDH KIAA2013 VNN1 TFRC FHL3 STIM1 TMEM233 ROPN1 CRACD KMT2D KLHL38 RND1 OLFM1 IRAK2 CHRNA3 FBXO17 SUN1 NEURL1 TMCC2 MSTN
GGT5 LRRC38 PDE4C SLC9A5 HMGB4 PCDHB11 ACTL9 PLCD4 LSAMP KBTBD2 CNP WNT4 MGST2 MTMR7 RGMA RXRA GPX4 EFNA4 RAPGEF5 CARNS1 PPP1R14A RTN4RL1 ANKRD6 GHDC TIPE1
MAF PRSS37 GCAT PLEK SPPL2C MDK RPS6KA3 AFF1 CHSY3 FAM170A COL1A1 CAMK1D HSPA12B ANXA8 JPH2 OTOG PPFIBP2 JARID2 ADAMTS1 NTN4 PFKFB3 CCDC88C BANP PDGFB PGK2
GABPB2 SPARCL1 CACNG1 PCDHB13 NPTX1 TMEM143 MYH4 LYPD6 ZNF469 CGB8 MBP ADAM2 GPCPD1 SLC22A23 FAM184A SLC44A2 RELT CD93 KLHL33 ANGPT2 TPI1 HCN1 AK1 FSCN3 WFIKKN2
MVB12B LDHA FAM135B SDS VSTM2L CDC42EP4 EBP PLXDC1 ADAD1 BCL6B H2AC8 SOCS2 MLXIP SOX7 HOXA10 QPCT GALNT17 ZNF366 CCNYL2 HRAS ELAPOR1 ODF1 LUC7L3 RBFOX1 RNF122
SDC2 LRRC72 TNNT3 PDHX ALK PNCK OAT TPRG1 TBX15 RDH5 TIE1 ASCC1 PGK1 HYAL2 ARL4D DGKA MADD COBLL1 PMPCB CGB1 HOXB2 DNHD1 SIRAL2 NFATC1 TFEB
MRLN ATXN1 PIK3R3 PIM1 DYNLL1 FAM78A HLF AKAP3 PRM1 S100A9 ZFP36 CHST1 KCNJ12 DEPTOR H2BC1 DNAI3 TSSK2 MRC2 ZC3H10 RET NUMBL IRF2BP2 SLC25A19 COL5A2 CGB3
RPL37 NAP1L3 SRL JMJD1C ISOC2 CPXM1 PHGDH AHDC1 NRARP HTRA1 NTMT2 B3GAT3 SLC16A3 WBP1L MMP15 TPD52L1 HPCAL4 MRGPRF SYT7 LAMA5 CREB3L1 ZNF541 RNASEH2A PER1 TYRP1
ZBTB40 LMNB2 GABRB3 NSG1 ORAI1 ARAP3 PHKA1 PCBP3 PKM RNF157 TCF7L1 SELP SCN4B CCDC190 CRTC1 NOTCH1 INSC HJV GARIN5B PTPRB LNPEP TRIM63 MYORG CA11 NRIP2
SPATA2 RPL38 FADS2 SPOCK2 C1QTNF1 ACSBG2 ARHGEF28 ARC BCAM NRIP1 FAM240A NECTIN1 MYO10 NPY1R COLGALT2 EBF4
